Ovarian insufficiency due to FSH resistance
Homo sapiens, Enrichr library Rare Diseases AutoRIF Gene Lists

Set type: genes associated with a disease
Resource: https://amp.pharm.mssm.edu/geneshot/

Genes (13):
- AMH (anti-Mullerian hormone)
- CALCA (calcitonin related polypeptide alpha)
- CASP3 (caspase 3)
- CRP (C-reactive protein)
- DBP (D-box binding PAR bZIP transcription factor)
- FMR1 (fragile X messenger ribonucleoprotein 1)
- FSHR (follicle stimulating hormone receptor)
- POMC (proopiomelanocortin)
- PRL (prolactin)
- SHBG (sex hormone binding globulin)
- STAR (steroidogenic acute regulatory protein)
- TG (thyroglobulin)
- TRIO (trio Rho guanine nucleotide exchange factor)
